# negative regulation of vitamin D biosynthetic process

Organism: Rattus norvegicus
Source: Gene Ontology annotations
Aspect: biological process
Evidence codes: IEA electronic annotation; ISO sequence orthology

Any process that decreases the rate, frequency or extent of a vitamin D biosynthetic process. Vitamin D biosynthesis is the chemical reactions and pathways resulting in the formation of vitamin D, any of a group of related, fat-soluble compounds that are derived from delta-5,7 steroids and play a central role in calcium metabolism. Specific forms of vitamin D include calciferol (ergocalciferol; vitamin D2) and cholecalciferol (calciol; vitamin D3).

Genes annotated directly (4):
- Gfi1 (growth factor independent 1 transcriptional repressor): acts upstream of, ISO
- Nfkb1 (nuclear factor kappa B subunit 1): involved in, ISO
- Snai1 (snail family transcriptional repressor 1): involved in, IEA; ISO
- Snai2 (snail family transcriptional repressor 2): involved in, ISO

Identifier: GO:0010957
Parent terms: is a negative regulation of steroid biosynthetic process; is a negative regulation of vitamin metabolic process; is a regulation of vitamin D biosynthetic process
Regulates: negatively regulates vitamin D biosynthetic process
